# ZNF521 (zinc finger protein 521)

Organism: Homo sapiens
Source: ChEA3 tissue library, osteoblast
Content: genes co-expressed with the factor in samples of this tissue

Co-expressed genes (300):
SETBP1, PLPP3, HDAC4, VWA5A, FAT4, TSPAN11, MDFIC, CYBRD1, FAM110B, CEP68, SLC5A9, SIK2, ARHGAP21, PLEKHM3, PRRX1, PTPRG, C6orf89, SNX21, EGFR, KLHL13, TBC1D5, SPTLC3, SESTD1, RNASEL, ARHGAP5,
ZNF214, FLRT2, FOXP2, GAS1, TOR1AIP1, INSRR, RBMS1, TRIM2, AUTS2, LRRC8D, OLFML1, FOXC1, CDK14, EPHX1, RGL1, RNF13, SNX29, GLI3, GABPA, SP1, PDGFRB, KIF27, MAN1C1, ABCA8, TMTC1,
SH3D19, FGF18, FBXL7, KIF28P, PLSCR4, GPC3, FZD1, SHISAL1, DOK6, CHRD, WDR35, NCOA2, SLC1A7, FLRT3, CLCN4, ADD3, ZCCHC24, TRABD2B, S100P, FGF7, INO80, ELK4, C5, PTH1R, DCN,
ZNF503, SPATA6, EYA4, LRP1, ALDH3A2, CTA-313A17.5, CYP2U1, EPHA3, ZBTB37, PTN, KCND3, TMOD2, AHNAK, SOX4, ADCY2, ELF2, STON1, ARNT, ZNF664, LURAP1L, KIRREL1, FGF9, SPIN1, PDE7B, ARHGEF12,
ANK2, RCBTB2, ZBTB44, SMAD4, IRX6, CBLL2, LEPR, MEGF9, PLXNA4, ZNF623, IL11RA, ZNF573, TMEM184C, XPNPEP2, IGFBP5, ULK2, RP11-1042B17.2, CNTNAP2, MKLN1, GTF2I, TIMP2, GALNT1, SNRK, MAN1A1, ADCY9,
HMCN1, OMD, KLF3, MED13L, ASAP3, RP11-46B11.2, MKX, SLC2A12, FBXW2, IFT38, SLC23A2, KIFAP3, TMOD3, BEND6, TMEM248, SESN3, C1QTNF3, SAP30L, CAMK1D, BBS12, WDR19, POLR2CP1, KRIT1, MAF, PTH,
SMAD6, HTRA3, FYRD1, OR10D1P, PAX1, JMY, GPR161, CHPT1, CEP126, RP11-719C20.1, ANGPTL2, TMEM184A, LRRK2, GNAL, GTF2IRD2B, FGFR2, ZNF621, IRX4, FMOD, MLXIPL, GAB1, ZMIZ1, CYP1B1, NBPF1, TMX4,
OR9N1P, CTBP2, KLF4, ATP9A, RBL2, TTC28, PDZRN3, PCDHGB7, BOC, ZFYVE9, TRAM1, PGAP1, ZBTB14, FAM135A, RP11-266L9.6, CARF, TNXB, FAM171B, USP25, CGGBP1, OR8G5, SAV1, ARID1B, PPM1A, LSAMP,
SMARCA2, LRRC27, DPYD, PIKFYVE, DIS3L, NTRK1, SULF2, SERAC1, RP11-222O23.1, UST, TNRC6C, KAZALD1, TNKS, TUBBP6, ZNF181, FGFBP2, TBC1D14, MID1, CDC42BPA, CMTR2, GLIPR1L1, JAK2, OR8Q1P, SCML2P2, SNX9,
PODN, TUT4, FAM13C, RP5-1092L12.2, RP11-89C3.2, CTC-461H2.2, CYP46A4P, GS1-541M1.2, OR8D1, RP11-775E10.1, RPLP0P1, ZNF615, IGF1, MMAA, OSBPL1A, EPS15, CD302, AZGP1P2, TRIM4, FBXL4, ZKSCAN1, OR8D2, SLC9A9, PDE4DIP, ZFTA,
CD47, MPPE1, TMEM100, RESF1, ANKRD13B, ARHGAP32, NEO1, NGEF, SIX4, KMT2C, ZNF236, PHACTR3, REV3L, NAPEPLD, DSTYK, KIDINS220, CACNA1C, WASF3, TEAD1, CTNNB1, VPS13D, BRD10, GS1-388B5.1, SLC44A1, CHMP1B,
INPP4A, NR1D2, KDSR, PCDHB11, RANBP9, SLC30A1, FGF17, ST6GALNAC2, PANX3, SBF2, PER3, CROT, LPIN2, CXXC5, ZYG11B, OLFML2A, NFIX, RBM43, ZNF75D, SPG11, GPC6, OR8G2P, UBTD2, PRKAR1A, SWAP70
